Disease: Arboleda-Tham syndrome
Species: Xenopus laevis
Database: Alliance of Genome Resources disease annotations
Description: An autosomal dominant intellectual developmental disorder that has material basis in an autosomal dominant mutation of the KAT6A gene on chromosome 8p11.21.
Identifier: DOID:0070062
Synonyms: ARTHS; autosomal dominant intellectual disability-craniofacial anomalies-cardiac defects syndrome; autosomal dominant mental retardation 32; autosomal dominant non-syndromic intellectual disability 32; KAT6A-RELATED CONDITION; KAT6A-RELATED DISORDERS
Parent terms: is a autosomal dominant intellectual developmental disorder; is a microcephaly; is a syndrome; is a Multiple Abnormalities; is a Developmental Disabilities
Evidence codes: IEA electronic annotation

Associated genes (2):
- kat6a.L (K(lysine) acetyltransferase 6A L homeolog): implicated via orthology, IEA based on KAT6A (Hsa)
- kat6a.S (K(lysine) acetyltransferase 6A S homeolog): implicated via orthology, IEA based on KAT6A (Hsa)
